Organism: Homo sapiens
Source: Harmonizome dataset DisGeNET Gene-Disease Associations
Set type: disease
Association: gene-disease associations curated from genetic association studies
Measurement: genetic association by data aggregation from genome-wide association and other genetic association studies

Genes (25):
RIPK1, PSTPIP1, CASP1, MEFV, G6PC3, WDR1, NLRC4, GLI3, TNFAIP3, IL1B, TNF, PAPPA, NOD2, HLA-B, IL36RN, IL1RN, NLRP3, MVK, STAT3, TNFRSF1A, NLRP12, ADA2, IL1A, OTULIN, IFNG

Set: Autoinflammatory Syndrome
Link: https://www.disgenet.org/browser/0/1/0/C3890737
